# tRNA wobble cytosine modification

Organism: Canis lupus familiaris
Source: Gene Ontology annotations
Aspect: biological process
Evidence codes: IBA biological aspect of ancestor; IEA electronic annotation

The process in which a cytosine at position 34 of a tRNA is post-transcriptionally modified. The wobble nucleoside of the tRNA sequence  (position 34) corresponds to the first position of the anticodon.

Genes annotated directly (2):
- ALKBH1 (alkB homolog 1, histone H2A dioxygenase): involved in, IEA
- NAT10 (N-acetyltransferase 10): involved in, IBA

Further genes annotated to more specific terms (2):
- NSUN2 (NOP2/Sun RNA methyltransferase 2)
- NSUN3 (NOP2/Sun RNA methyltransferase 3)

Identifier: GO:0002101
Parent terms: is a tRNA wobble base modification
Child terms with annotated genes: tRNA wobble base cytosine methylation (2)
